Organism: Mus musculus
Source: Enrichr library Allen Brain Atlas
Set type: genes expressed above or below the brain average in a brain structure
Resource: http://www.brain-map.org/

Up-regulated or higher (301):
Hsf2bp, Spice1, Gabrd, Phip, Prkg2, Agfg1, Zfp804a, Spon1, Tmprss3, Tdp1, B3gat3, Rasl10a, C9ORF142, Clcnkb, Spo11, Sack1g, Gtf2ird1, Creg1, Ankrd34c, Ptpn11, Prc1, Cacna1c, Lypd6, Laptm5, Sema5b,
Sh3d19, Zdhhc22, Spock3, Gtsf1, Stag3, Gngt2, Ly6d, Cd93, Npr2, Pakap, Syt7, Pou4f3, Srek1, Tanc1, Nudt13, Ctif, Adra2b, Hlf, Bend6, Clvs2, Mmp10, Rln1, Mtrf1l, Irag1, Camk2d,
Zmat4, Wfikkn1, Septin10, Ppp2r5d, Shisal1, Lef1, Krt15, Epha2, Ppie, Bace2, Pcdhgc3, Pabir2, Snx29, Pkp2, Klf7, Mical2, Pygl, Prss27, Dpy19l2, C1ql4, Ctnnd1, Marchf11, Grm1, Rgs16, Vgll2,
Trim11, Fabp1, Pstpip1, Lrtm2, Kitl, Tbc1d22a, Reep2, Ero1b, Adamts19, Nfam1, Tex13b, Lypd6b, Rasl11a, Gpr12, Eml1, Rims2, Nt5dc3, Insc, Nfe2l3, Mrps28, Acbd7, Nell1, Adgrf5, Tcf7l2, Cenpi,
Map3k14, Cdkl1, Mos, Epha1, Elmo1, Atxn1, Trim65, Cyp46a1, Zap70, Gckr, Hes3, Syt9, Vav3, Cacng4, Tmem150a, Tnc, Asb10, Foxh1, Gabra4, Abcg8, Ngrn, Cnksr3, OR1I1, Irak1bp1, Tubd1,
Epha8, Pdp1, Amotl1, Btbd16, Dsg4, Cacnb2, Grin2d, Slc7a13, Scube2, Arsj, Slitrk6, Aknad1, Samd5, Ccbe1, Tafa4, Rfx6, Ybey, Aldh1a2, ZNF726, Tnnt1, Gjc1, Tex101, Nup37, Tsga13, Dcakd,
Tcf7l1, Slitrk3, Chrne, Ntng1, C16ORF96, Angptl2, Prkcd, St3gal4, Slc29a1, Fzd5, Irx2, Ptpn3, Rgs8, Drd3, Cnot10, Ttc19, Slc17a6, Ptpn4, C1ql2, Ttn, Cdh8, Dipk1c, Arl5b, Tspan14, S100a4,
Adamdec1, Col16a1, Axin2, Gdpd4, C8ORF76, Supv3l1, Krtdap, Smarcd2, Slc44a2, Cavin4, Zpbp, Lrrtm1, Rbms3, Gpr4, Pou5f1, Pikfyve, Gss, Amtn, Pou5f2, Erbin, LHFP, Pkib, Kcnj9, Sp1, Gli3,
Phactr4, Ucn, Chrnb2, Shisa9, Slc12a8, Plekhg1, Cacng5, Adarb1, Cyp7b1, Trit1, Slc25a34, Stmn4, Clmn, Rims3, Il10, Cxcl5, Glra3, Rora, Nxt2, Fam20c, Acer3, Mrpl51, Nr3c1, Bok, Cacna1g,
SERHL2, Prap1, Tlcd4, Has2, Cachd1, Dhx35, Ttc27, ZNF205, Csrp1, Ptger3, Necap2, Atxn7l2, Pcdha5, Sult6b1, Adamts13, Ranbp6, Rnf220, C19ORF18, Apold1, Sars2, Fzd1, Actl9, Timp3, Grid2ip, Ccdc82,
Chrna4, Fbxo24, Chml, Arl5c, Ffar3, ZNF566, Gpr151, Ahr, Inpp5a, Mcm4, Tecta, Ramp3, Ociad2, Abhd13, Mtr, BOD1L1, Spats1, Or51d1, Pkd1l1, C2cd4a, Tmem239, AKR1C4, Kcnc2, Xylt2, Prss57,
Agxt2, Bcor, Zfp423, Sema6a, Vldlr, Clic6, Rxrg, Tsks, Ccdc136, Tnf, Popdc2, Ddx4, F2rl2, Lyg2, Lhfpl2, Taf1a, Spaca7, Pias2, Stxbp6, Plcb4, Kntc1, Nphs1, Fabp4, Clcf1, Cit,
Rhobtb3

Down-regulated or lower (300):
Nbeal2, Tcta, Apoc2, Terf1, Kit, Dnase2a, Nkpd1, Cfap68, Pla2g2c, Tex22, Accs, Cldn6, Zg16, Larp1, Lrrc8a, Pgd, C10ORF10, Cdc42bpg, Snx5, Mcm3, Trp53inp1, Boc, Mdc1, Cblc, Vkorc1,
Prkab1, Impg2, Fancg, Hspb8, Mmp11, Phpt1, Jaml, Vangl2, Zswim3, Pigk, Rnps1, Hps1, Csf3, Fosl2, Stat5b, Art3, Seh1l, Vip, Krtcap2, Gmds, Fbn2, Trpc7, Nr2f2, Gtf2h2, Ppm1d,
Surf4, Pdgfd, Srbd1, C1ORF85, Rbp4, Cxcl16, Abhd2, Usp16, Agrp, ZNF623, Pex11b, Dbt, Aox1, Slc25a31, Fhad1, Gns, Klhdc8b, Htr6, Mrpl32, Tmem117, Ido1, C8ORF37, Tmem240, Kcnk13, Eps8l3,
Padi1, Insrr, ISY1-RAB43, Prps2, Pnrc2, Hspa14, Parm1, Nras, Stk4, Xirp1, Dennd3, Nipbl, C12ORF60, Cripto, Il2rb, B3gnt4, Tas2r146-ps1, Fgf6, Zc3h12c, Cdc42bpb, Mcrs1, Aldh1l2, Ctsz, Agps, Susd3,
ZNF208, Pctp, C1ORF35, MS4A6A, Osgin1, Crtap, Rab2b, Tada2a, Gnmt, Col6a1, Ccdc83, Tat, Taf6l, Mybpc2, Rpap1, Zfc3h1, Prkx, Tbl1x, Etnk2, Pilrb1, Vpreb3, Ctdspl, Itgad, TAS2R7, C15ORF57,
Mcoln3, Slc7a1, Rpp21, Sgca, Suox, Sync, Trmt9b, Actn4, Ccrl2, Nagk, Ubl4a, Pdia3, Cfap65, C19ORF60, Gfus, Cox4i2, S100a10, Egfl6, Gspt2, Lair1, Htr3a, S1pr4, Il13ra1, Cd200r1, Katnal2,
C9ORF131, Fetub, Cdc14b, Thumpd2, Grem2, Fam76b, Tshz2, Birc2, Mrps2, Sema3a, Tmem185b, Ropn1l, Clec12a, Meis2, Pmepa1, Niban1, Cldn9, Abcb4, Slc68a1, PIH1D3, Bid, Rtl5, A4galt, Crh, Gpr87,
Smpdl3a, Nudt16, Slc35d1, Rassf7, Cyb5r1, Nynrin, Dapl1, Gng5, Atg2a, Lifr, Anxa4, Mctp1, Tmem69, Alkbh1, Hpcal1, Gnptab, Btk, Trarg1, Afdn, ADH1C, PTPN20B, Col7a1, Abhd5, Foxd3, Mrps23,
Zdhhc19, Clybl, Slc43a1, Pafah2, St8sia4, Grxcr2, Cul7, Nsmce1, Hsf2, Copb2, Kcna10, Dmp1, Atf3, Fasl, Sell, Creb1, Foxk2, Uso1, C8ORF4, Ibsp, Yap1, Dlx2, Washc1, Ankmy2, Zfp618,
Slc7a5, Cenph, Ddah2, Erap1, Gpr45, Zfp474, Exosc6, Cxcl10, Capza3, Tap2, C1ORF74, Slc26a8, Ephx1, Ufsp1, G6pc1, Lrrc58, Plcb3, C17ORF80, Bcr, ZNF446, AKR1C3, Inhbc, Creb3l3, Fgd6, Dhh,
Lrit2, Cep350, Ankrd35, Fscn2, Arhgef16, Slc33a1, H13, Htr5a, Adgra3, Rps19, Mbnl3, C1galt1, Pou2af3, Zfp42, Txn1, Onecut2, Atg12, Dhrs11, Sh2d1a, Rpn1, Zdhhc2, Slc45a2, Zdhhc13, Fbxo36, Pid1,
Gabra6, Mapre1, Mlc1, Stx19, Usp25, Rfc3, Snrnp27, B3gnt7, Nuak1, Pik3c2a, Chst4, Zcchc4, Ints8, Sfrp1, Krt84, Hmgcs2, Sdf2l1, Pcsk1, Acads, Prelp, Rnf40, Peli1, Adamtsl5, Ap3s2, Clu

Set: anterior pretectal nucleus, dorsal core part
